# ceramide biosynthetic process (GO:0046513)

Organism: Drosophila melanogaster
Source: FlyEnrichr library GO Biological Process GeneRIF Predicted zscore
Set type: genes predicted for the term from their co-expression with genes already linked to it

Genes (54):
ACC Acsl Aldh Amph anchor Apoltp betaTub97EF CLIP-190 cnc speck daw Desat1 Dif drpr dsb eas Esyt2 fbl foxo Gk1 Gpdh1 gzl Idgf2 Idh if
Indy IP3K2 Lapsyn Lerp Lip4 Lpin LpR1 ltl Men Mfe2 mino modSP mxt nec Nep4 Oda PGRP-LC Plp Rim2 SLC22A smp-30 Spn42Dd svp Tps1 Treh
wdp Wdr62 whd wit
